# multiple symmetric lipomatosis

Organism: Homo sapiens
Source: Rat Genome Database disease ontology annotations
Evidence codes: IAGP association of genotype and phenotype

A condition characterized by the growth of unencapsulated masses of ADIPOSE TISSUE symmetrically deposited around the neck, shoulders, or other sites around the body.

Genes annotated directly (1):
- MFN2 (mitofusin 2): IAGP from OMIM; IAGP from ClinVar PMID:16714318; IAGP from ClinVar PMID:24863639; 1 more

Identifier: DOID:14116
Synonyms: benign symmetrical lipomatosis; cephalothoracic lipodystrophies; cephalothoracic lipodystrophy; cervical symmetrical lipomatosis; familial benign cervical lipomatosis; Launois-Bensaude's lipomatosis
Parent terms: is a lipomatosis
